phagocytosis, recognition
Rattus norvegicus, Gene Ontology annotations

The initial step in phagocytosis involving adhesion to bacteria, immune complexes and other particulate matter, or an apoptotic cell and based on recognition of factors such as bacterial cell wall components, opsonins like complement and antibody or protein receptors and lipids like phosphatidyl serine, and leading to intracellular signaling in the phagocytosing cell.

Identifier: GO:0006910
Synonyms: recognition of phagocytosed substance by phagocytic cell
Parent terms: is a cell recognition; part of phagocytosis
Child terms with annotated genes: recognition of apoptotic cell (5)
Aspect: biological process
Evidence codes: IEA electronic annotation; IMP mutant phenotype; ISO sequence orthology; ISS sequence or structural similarity

Genes annotated directly (7):
- Adgrb1 (adhesion G protein-coupled receptor B1): involved in, ISO
- Clec7a (C-type lectin domain containing 7A): acts upstream of or within, ISO | involved in, ISO
- Colec12 (collectin sub-family member 12): involved in, ISS; ISO
- Igg-2a (gamma-2a immunoglobulin heavy chain): involved in, IEA
- Igh-6 (immunoglobulin heavy chain 6): involved in, IEA
- Scarb1 (scavenger receptor class B, member 1): involved in, IMP PMID:12016218
- Trem2 (triggering receptor expressed on myeloid cells 2): involved in, IEA; ISO

Genes annotated directly: acts upstream of or within, ISO (11):
- LOC134481532 (low affinity immunoglobulin gamma Fc region receptor III)
- Sirpa (signal-regulatory protein alpha)
- LOC134486712 (platelet glycoprotein 4-like)
- Tulp1 (TUB like protein 1)
- Clec4m (C-type lectin domain family 4 member M)
- Cd36l1 (CD36 molecule like 1)
- Cd36 (CD36 molecule)
- Tub (TUB bipartite transcription factor)
- Fcgr2a (Fc gamma receptor 2A)
- Mfge8 (milk fat globule EGF and factor V/VIII domain containing)
- Fcgr1a (Fc gamma receptor 1A)

Further genes annotated to more specific terms (4):
Jmjd6, Fcnb, Megf10, Pear1
